GO0043209 myelin sheath
Rattus norvegicus, miEAA, miRWalk GO mature

microRNAs (3):
rno-miR-16-5p, rno-miR-15b-5p, rno-miR-1-3p
